CCNO
Homo sapiens, Harmonizome dataset Pathway Commons Protein-Protein Interactions

cyclin O. This gene encodes a member of the cyclin protein family, and the encoded protein is involved in regulation of the cell cycle. Disruption of this gene is associated with primary ciliary dyskinesia-19. Alternative splicing results in multiple transcript variants. This gene, which has a previous symbol of UNG2, was erroneously identified as a uracil DNA glycosylase in PubMed ID: 2001396. A later publication, PubMed ID: 8419333, identified this gene's product as a cyclin protein family member. The UNG2 symbol is also used as a specific protein isoform name for the UNG gene (GeneID 7374), so confusion exists in the scientific literature and in some databases for these two genes. [provided by RefSeq, Jul 2014] (NCBI Entrez Gene Database, 10309)

Link: http://www.ncbi.nlm.nih.gov/gene/10309
Set type: interacting protein
Association: protein-protein associations from low-throughput or high-throughput protein-protein interaction data
Measurement: association by data aggregation

Genes (87):
- AAR2 (AAR2 splicing factor)
- ACTR3 (actin related protein 3)
- AHNAK (AHNAK nucleoprotein)
- ANAPC1 (anaphase promoting complex subunit 1)
- ANAPC2 (anaphase promoting complex subunit 2)
- ANAPC4 (anaphase promoting complex subunit 4)
- ANAPC7 (anaphase promoting complex subunit 7)
- ANXA4 (annexin A4)
- ANXA8 (annexin A8)
- ANXA8L1 (annexin A8 like 1)
- ARF4 (ARF GTPase 4)
- BSG (basigin (Ok blood group))
- CA2 (carbonic anhydrase 2)
- CAPZA2 (capping actin protein of muscle Z-line subunit alpha 2)
- CCNA2 (cyclin A2)
- CCNB1 (cyclin B1)
- CCNB2 (cyclin B2)
- CDC23 (cell division cycle 23)
- CDC25C (cell division cycle 25C)
- CDC27 (cell division cycle 27)
- CDK1 (cyclin dependent kinase 1)
- CDK17 (cyclin dependent kinase 17)
- CDK5 (cyclin dependent kinase 5)
- CDKN1A (cyclin dependent kinase inhibitor 1A)
- CDKN1B (cyclin dependent kinase inhibitor 1B)
- CDKN1C (cyclin dependent kinase inhibitor 1C)
- CKS1B (CDC28 protein kinase regulatory subunit 1B)
- CKS2 (CDC28 protein kinase regulatory subunit 2)
- CORO1C (coronin 1C)
- CPS1 (carbamoyl-phosphate synthase 1)
- DCAF1 (DDB1 and CUL4 associated factor 1)
- DDB1 (damage specific DNA binding protein 1)
- DDX5 (DEAD-box helicase 5)
- DYNC1H1 (dynein cytoplasmic 1 heavy chain 1)
- EFTUD2 (elongation factor Tu GTP binding domain containing 2)
- EIF4A1 (eukaryotic translation initiation factor 4A1)
- ESPL1 (extra spindle pole bodies like 1, separase)
- EZR (ezrin)
- FOLR1 (folate receptor alpha)
- GDI2 (GDP dissociation inhibitor 2)
- GNAI2 (G protein subunit alpha i2)
- GNB1 (G protein subunit beta 1)
- GNB2 (G protein subunit beta 2)
- GNB4 (G protein subunit beta 4)
- HNRNPA1 (heterogeneous nuclear ribonucleoprotein A1)
- HNRNPA1L2 (heterogeneous nuclear ribonucleoprotein A1 like 2)
- HNRNPU (heterogeneous nuclear ribonucleoprotein U)
- IDE (insulin degrading enzyme)
- IQGAP1 (IQ motif containing GTPase activating protein 1)
- ITSN1 (intersectin 1)
- KIF24 (kinesin family member 24)
- MAD1L1 (mitotic arrest deficient 1 like 1)
- MISP (mitotic spindle positioning)
- NEXN (nexilin F-actin binding protein)
- NSUN2 (NOP2/Sun RNA methyltransferase 2)
- PALM2AKAP2 (PALM2 and AKAP2 fusion)
- PCNA (proliferating cell nuclear antigen)
- PDLIM7 (PDZ and LIM domain 7)
- PGK1 (phosphoglycerate kinase 1)
- PHGDH (phosphoglycerate dehydrogenase)
- PKM (pyruvate kinase M1/2)
- PKMYT1 (protein kinase, membrane associated tyrosine/threonine 1)
- PPIA (peptidylprolyl isomerase A)
- PPL (periplakin)
- PPP1CA (protein phosphatase 1 catalytic subunit alpha)
- PPP1R12A (protein phosphatase 1 regulatory subunit 12A)
- PRPF8 (pre-mRNA processing factor 8)
- RPA2 (replication protein A2)
- SERPINB5 (serpin family B member 5)
- SKP1 (S-phase kinase associated protein 1)
- SKP2 (S-phase kinase associated protein 2)
- SNRNP200 (small nuclear ribonucleoprotein U5 subunit 200)
- SNRNP40 (small nuclear ribonucleoprotein U5 subunit 40)
- SPECC1 (sperm antigen with calponin homology and coiled-coil domains 1)
- SPRR2A (small proline rich protein 2A)
- SPRR2B (small proline rich protein 2B)
- SPRR2E (small proline rich protein 2E)
- SPTBN2 (spectrin beta, non-erythrocytic 2)
- SSBP1 (single stranded DNA binding protein 1)
- SVIL (supervillin)
- TJP1 (tight junction protein 1)
- TMOD3 (tropomodulin 3)
- TRIM29 (tripartite motif containing 29)
- TYMP (thymidine phosphorylase)
- VAV2 (vav guanine nucleotide exchange factor 2)
- WEE1 (WEE1 G2 checkpoint kinase)
- XRCC1 (X-ray repair cross complementing 1)
